# Cystatins

Organism: Homo sapiens
Source: Enrichr library PhenGenI Association 2021
Set type: genes mapped to variants associated with a trait
Resource: https://www.ncbi.nlm.nih.gov/gap/phegeni

Genes (39):
- AHCYP3 (adenosylhomocysteinase pseudogene 3)
- C16orf95 (chromosome 16 open reading frame 95)
- CCSER1 (coiled-coil serine rich protein 1)
- CDH7 (cadherin 7)
- CELF2 (CUGBP Elav-like family member 2)
- CELF2-AS1 (CELF2 antisense RNA 1)
- CNTN6 (contactin 6)
- CST3 (cystatin C)
- CST4 (cystatin S)
- CST9 (cystatin 9)
- CST9L (cystatin 9 like)
- DISC1 (DISC1 scaffold protein)
- DLG2 (discs large MAGUK scaffold protein 2)
- EFHB (EF-hand domain family member B)
- EIF2AP4 (eukaryotic translation initiation factor 2A pseudogene 4)
- EPAS1 (endothelial PAS domain protein 1)
- FAM110B (family with sequence similarity 110 member B)
- HNRNPA1P71 (heterogeneous nuclear ribonucleoprotein A1 pseudogene 71)
- KCNMA1 (potassium calcium-activated channel subfamily M alpha 1)
- LINC00290 (long independently transcribed non-coding RNA 290)
- LINC00305 (long independently transcribed non-coding RNA 305)
- LOC102724168
- LOC730100
- MIR4791 (microRNA 4791)
- NALF1 (NALCN channel auxiliary factor 1)
- NHLRC3 (NHL repeat containing 3)
- NMBR (neuromedin B receptor)
- NUCKS1 (nuclear casein kinase and cyclin dependent kinase substrate 1)
- NXT1P1 (nuclear transport factor 2 like export factor 1 pseudogene 1)
- PDE4D (phosphodiesterase 4D)
- PLCG1-AS1 (PLCG1 antisense RNA 1)
- RNA5SP173 (RNA, 5S ribosomal pseudogene 173)
- RPL9P21 (ribosomal protein L9 pseudogene 21)
- RPS3AP23 (RPS3A pseudogene 23)
- TMCO5B (transmembrane and coiled-coil domains 5B (pseudogene))
- TMEM182 (transmembrane protein 182)
- TOP1 (DNA topoisomerase I)
- TSNAX-DISC1 (TSNAX-DISC1 readthrough (NMD candidate))
- ZNF75D (zinc finger protein 75D)
